ROR2
Homo sapiens, miEAA, miRTarBase mature

microRNAs (3):
hsa-miR-451a, hsa-let-7f-5p, hsa-miR-335-5p
